Organism: Bos taurus
Source: Gene Ontology annotations
Aspect: biological process
Evidence codes: IEA electronic annotation; ISS sequence or structural similarity

Genes annotated directly (1):
- ZFP36 (ZFP36 ring finger protein): involved in, IEA; ISS

Further genes annotated to more specific terms (2):
PIAS4, GSN

GO term: regulation of keratinocyte apoptotic process
Any process that modulates the frequency, rate or extent of keratinocyte apoptotic process.
Identifier: GO:1902172
Parent terms: is a regulation of epithelial cell apoptotic process
Regulates: regulates keratinocyte apoptotic process
Child terms with annotated genes: positive regulation of keratinocyte apoptotic process (2)
